Organism: Homo sapiens
Source: Harmonizome dataset InterPro Predicted Protein Domain Annotations
Set type: protein domain
Association: protein-protein domain associations by sequence similarity to domain signatures
Measurement: association by computational motif search

Genes (7):
- CTBS (chitobiase)
- CHI3L2 (chitinase 3 like 2)
- CHIT1 (chitinase 1)
- OVGP1 (oviductal glycoprotein 1)
- CHID1 (chitinase domain containing 1)
- CHI3L1 (chitinase 3 like 1)
- CHIA (chitinase acidic)

Gene set: Glycoside hydrolase, family 18, catalytic domain
Link: https://www.ebi.ac.uk/interpro/entry/IPR001223
